embryonic skeletal system morphogenesis
Rattus norvegicus, Gene Ontology annotations

The process in which the anatomical structures of the skeleton are generated and organized during the embryonic phase.

Identifier: GO:0048704
Synonyms: embryonic skeletal morphogenesis
Parent terms: is a embryonic organ morphogenesis; is a skeletal system morphogenesis; part of embryonic skeletal system development
Child terms with annotated genes: embryonic cranial skeleton morphogenesis (51); embryonic skeletal joint morphogenesis (12)
Aspect: biological process
Evidence codes: IBA biological aspect of ancestor; IEA electronic annotation; ISO sequence orthology; ISS sequence or structural similarity

Genes annotated directly (12):
- Dscaml1 (DS cell adhesion molecule-like 1): involved in, IEA; ISO
- Dync2i1 (dynein 2 intermediate chain 1): involved in, ISO
- Fuz (fuzzy planar cell polarity protein): involved in, ISS; ISO
- Hoxa3 (homeobox A3): acts upstream of or within, ISO | involved in, IBA; IEA
- Hoxa9 (homeobox A9): involved in, IBA
- Hoxb9 (homeo box B9): involved in, IBA
- LOC103692755 (polycomb group RING finger protein 2-like): involved in, IEA
- LOC134479587 (polycomb group RING finger protein 2-like): involved in, IEA
- Megf8 (multiple EGF-like-domains 8): involved in, ISS; ISO
- Osr2 (odd-skipped related transcription factor 2): acts upstream of or within, ISO | involved in, ISS
- Pdgfra (platelet derived growth factor receptor alpha): involved in, ISS
- Sox11 (SRY-box transcription factor 11): involved in, ISS; IEA; ISO

Genes annotated directly: acts upstream of or within, ISO (37):
- Alx3 (ALX homeobox 3)
- Alx4 (ALX homeobox 4)
- Asxl2 (ASXL transcriptional regulator 2)
- Bmp4 (bone morphogenetic protein 4)
- Chst11 (carbohydrate sulfotransferase 11)
- Col11a1 (collagen type XI alpha 1 chain)
- Dlg1 (discs large MAGUK scaffold protein 1)
- Eya1 (EYA transcriptional coactivator and phosphatase 1)
- Flvcr1 (FLVCR choline and heme transporter 1)
- Foxc2 (forkhead box C2)
- Gli3 (GLI family zinc finger 3)
- Gsc (goosecoid homeobox)
- Hoxa2 (homeobox A2)
- Hoxa4 (homeo box A4)
- Hoxa5 (homeo box A5)
- Hoxb1 (homeo box B1)
- Hoxb2 (homeobox B2)
- Hoxb4 (homeo box B4)
- Hoxb8 (homeo box B8)
- Hoxc9 (homeobox C9)
- Hoxd10 (homeo box D10)
- Hoxd3 (homeo box D3)
- Hspg2 (heparan sulfate proteoglycan 2)
- Mdfi (MyoD family inhibitor)
- Mef2c (myocyte enhancer factor 2C)
- Men1 (menin 1)
- Mycn (MYCN proto-oncogene, bHLH transcription factor)
- Myf5 (myogenic factor 5)
- Prrx1 (paired related homeobox 1)
- Prrx2 (paired related homeobox 2)
- Satb2 (SATB homeobox 2)
- Six1 (SIX homeobox 1)
- Six2 (SIX homeobox 2)
- Six4 (SIX homeobox 4)
- Tbx15 (T-box transcription factor 15)
- Twist1 (twist family bHLH transcription factor 1)
- Zeb1 (zinc finger E-box binding homeobox 1)

Genes annotated directly: acts upstream of or within, ISO | involved in, IEA (5):
Bmi1 Hoxa7 Hoxb7 Pcgf2 Wnt9a

Genes annotated directly: acts upstream of or within, ISO | involved in, IBA (4):
Hoxd9 Hoxb3 Hoxd4 Alx1

Further genes annotated to more specific terms (46):
Hoxd11, Smad2, Osr1, Nog, Hoxa1, Tfap2a, Pax5, Fgfr2, Grhl2, Col2a1, Lhx1, Mthfd1l, Gas1, Ift140, Shox2, Tgfbr1, Bmp7, Hoxc11, Tgfb2, Ndst1, Hoxa11, Ctnnb1, Nodal, Irx5, Med12,
Mmp16, Tulp3, Tgfbr2, Wnt9b, Hyal1, Slc39a1, Twist2, Wdr19, Fgf8, Eif4a3, Nipbl, Setd2, Tbx1, Dlx2, Tgfb3, Smad3, Slc39a3, Runx2, Rdh10, Gnas, Mmp14
